Organism: Homo sapiens
Source: GenCC gene-disease validity submissions

Genes (1):
- PIGA (phosphatidylinositol glycan anchor biosynthesis class A): moderate (x-linked, Illumina) PMID:22305531 PMID:24357517; strong (x-linked, Labcorp Genetics (formerly Invitae)) PMID:22305531 PMID:24357517; supportive (x-linked, Orphanet); definitive (x-linked, G2P) PMID:22305531; 1 more

Disease: multiple congenital anomalies-hypotonia-seizures syndrome 2
Identifier: MONDO:0010466
